hereditary spastic paraplegia 53
Homo sapiens, Alliance of Genome Resources disease annotations

A hereditary spastic paraplegia that has material basis in mutation in the VPS37A gene on chromosome 8p22.

Identifier: DOID:0110805
Synonyms: autosomal recessive spastic paraplegia 53; autosomal recessive spastic paraplegia type 53; SPG53
Parent terms: is a autosomal recessive disease; is a hereditary spastic paraplegia
Evidence codes: IAGP association of genotype and phenotype

Associated genes (1):
- VPS37A (VPS37A subunit of ESCRT-I): implicated, IAGP
